Relations of Homo sapiens TOX2 in curated interaction databases, through Pathway Commons

TOX2 interacts with AKT3 (IntAct/BioGRID) [PMID 28514442, 33961781]; ANKS1A (BioGRID) [PMID 32296183]; APP (BioGRID) [PMID 21832049]; CENPP (IntAct/BioGRID) [PMID 32296183]; CSTF2T (IntAct/BioGRID) [PMID 32296183]; ENKD1 (IntAct/BioGRID) [PMID 32296183]; GINS4 (IntAct/BioGRID) [PMID 28514442, 33961781]; HCK (IntAct/BioGRID) [PMID 32296183]; HOMER3 (IntAct/BioGRID) [PMID 32296183]; HSF2BP (IntAct/BioGRID) [PMID 32296183]; HSFY1 (IntAct/BioGRID) [PMID 32296183]; HSFY2 (IntAct/BioGRID) [PMID 32296183]; LGALS4 (IntAct/BioGRID) [PMID 32296183]; MFHAS1 (IntAct/BioGRID) [PMID 29513927]; NDUFAB1 (IntAct/BioGRID) [PMID 32296183]; P4HA3 (IntAct/BioGRID) [PMID 32296183]; PHF1 (IntAct/BioGRID) [PMID 32296183]; PKM (IntAct) [PMID 24606918]; PRKAR2B (BioGRID) [PMID 33961781]; RIBC1 (IntAct/BioGRID) [PMID 32296183]; S100A6 (BioGRID) [PMID 33961781]; SPG21 (IntAct/BioGRID) [PMID 32296183]; TCEA2 (IntAct/BioGRID) [PMID 32296183]; TEKT4 (IntAct/BioGRID) [PMID 32296183]; TEKT5 (IntAct/BioGRID) [PMID 32296183].
TOX2 interacts with TLX3 (IntAct/BioGRID) [PMID 32296183]; TOX (IntAct/BioGRID) [PMID 28514442, 33961781]; TOX4 (IntAct/BioGRID) [PMID 28514442, 33961781]; TSEN2 (BioGRID) [PMID 33961781]; UNC5CL (IntAct/BioGRID) [PMID 32296183]; YPEL3 (BioGRID) [PMID 32296183]; ZNF461 (HPRD) [PMID 14764631].